Organism: Mus musculus
Source: Alliance of Genome Resources disease annotations
Evidence codes: IEA electronic annotation

Associated genes (1):
- Ofd1 (OFD1, centriole and centriolar satellite protein): implicated via orthology, IEA based on OFD1 (Hsa)

Disease: Joubert syndrome 10
A Joubert syndrome that has material basis in X-linked recessive inheritance of mutation in the OFD1 gene on chromosome Xp22.2.
Identifier: DOID:0110981
Synonyms: JBTS10
Parent terms: is a Joubert syndrome; is a X-linked recessive disease; is a Muscle Hypotonia
